SETD2-related microcephaly-severe intellectual disability-multiple congenital anomalies syndrome
Homo sapiens, GenCC gene-disease validity submissions

Identifier: MONDO:0035706

Genes (1):
- SETD2 (SET domain containing 2, histone lysine methyltransferase): strong (autosomal dominant, ClinGen) PMID:16118227 PMID:18157086; strong (autosomal dominant, PanelApp Australia) PMID:29681085 PMID:32710489; supportive (autosomal dominant, Orphanet) PMID:32710489
